Organism: Homo sapiens
Source: Human Phenotype Ontology gene annotations

Genes with this phenotype in their diseases (1):
- CORIN (corin, serine peptidase): atrial hypertrophic cardiomyopathy 30 (OMIM:620734, 2/2)

Phenotype: Left atrial fibrosis
Atrial fibrosis is an hallmark of atrial structural remodelling, characterized by the aberrant activation, proliferation and differentiation of fibroblasts, and subsequent excessive synthesis and irregular deposition of extracellular matrix proteins.
Identifier: HP:6000691
Parent terms: is a Abnormal left atrium morphology
